Organism: Homo sapiens
Source: Enrichr library ARCHS4 TFs Coexp
Set type: genes whose expression correlates most with the named gene across public RNA-seq samples
Resource: http://amp.pharm.mssm.edu/archs4

Genes (299):
AASS, ABHD12B, ABI2, ACVR2B, ADCYAP1R1, ADD2, ADGRA3, ADGRB2, ADGRL1, ADGRL2, ADGRV1, ADH5, AIF1L, ALDH7A1, ANOS1, APELA, ARID1A, ARID3B, ASPM, ATP1B2, AUTS2, B3GAT1, B4GALNT4, BCAN, BCL9,
BEND3, BOC, BUB1, BUB1B, C13orf42, CA14, CACHD1, CACNG7, CADM4, CBS, CBX2, CBX5, CDH2, CDH24, CDK2AP1, CECR2, CELSR2, CENPE, CENPV, CERS1, CGNL1, CHD7, CHST10, CIT, CKAP2,
CKAP5, CKB, CLDN6, CNMD, CNTFR, CORO2B, CSPG5, CTBP2, CTNND2, CYP2S1, DBN1, DCLK2, DDR1, DNMT3B, DPPA4, DPYSL3, DZIP1, EFNB2, EFS, EHMT2, EPHA1, ETV1, EXTL2, EXTL3, FABP7,
FAM181B, FARP1, FAT3, FBN3, FERMT2, FGD1, FGFR1, FGFR2, FIGNL2, FMNL2, FRAS1, FREM2, FZD3, FZD7, GABRB3, GAREM2, GINS1, GJA1, GJC1, GLDC, GLI2, GPC4, GPM6B, GPRC5B, GPT2,
GRIK5, GTF2IP4, GULP1, HACD3, HAUS6, HES3, HHLA1, HIP1, HMGA2, HMGB1, HMGB3, HNRNPA0, HNRNPA1, HNRNPA2B1, HNRNPD, HS6ST1, ID4, IDH1, IGDCC3, IGF2BP1, IGF2BP3, IGLON5, ILDR2, ILF3, IPO5,
IPO9, JAM2, KCNJ10, KDM1A, KIF15, KIF1B, KIF4A, KLHDC8A, KLHL23, KLHL25, KNOP1, LDHB, LDLRAD3, LGR4, LIN28A, LLGL1, LOC102724560, LRIG1, LRP4, LRP6, LRRK1, LRRN1, MAGED4B, MAGI1, MARCKS,
MARCKSL1, MEGF10, MEST, MFGE8, MIB1, MIR9-1HG, MPDZ, MTA3, MTCL2, MYEF2, MYH10, NASP, NAV2, NCAN, NEO1, NES, NLGN2, NLGN3, NLGN4X, NONO, NT5DC2, NTN1, NTRK2, NUCKS1, NUF2,
NUSAP1, OLFM2, PAICS, PARP1, PAX2, PCDH18, PCDHGC3, PCYT1B, PHC1, PHC1P1, PHGDH, PHLPP1, PIMREG, PLCG1, PLXNB1, PMP2, PODXL, POU2F1, POU3F2, POU3F3, POU5F1, PRDM14, PRTG, PSAT1, PSIP1,
PSRC1, PTCH1, PTMS, PTPN13, PTPRD, PTPRG, PTPRS, PTPRZ1, QKI, QSER1, RASSF10, RBMX, RBPMS2, RCC2, RCOR2, RFX4, RGMA, RHBDL3, RIMS4, RND2, ROBO1, SALL2, SALL3, SALL4, SDC3,
SDK2, SELENON, SEMA6A, SEMA6D, SEPHS1, SEPTIN11, SEPTIN2, SETBP1, SETD5, SFRP1, SFRP2, SGO1, SH3PXD2B, SINHCAF, SLAIN1, SLC16A1, SLC1A3, SLC35F1, SLC39A10, SLC7A3, SMARCC1, SMC3, SMO, SNCAIP, SOX2,
SOX21, SOX9, SP8, SPRED1, SPRY4, SPSB4, SRGAP2, SRGAP2B, STOX2, SUPT16H, SYNGAP1, SYT6, TBC1D16, TCF12, TCF4, TCF7L1, TEAD2, TENM4, TIMELESS, TJP1, TLE1, TNRC6A, TOP2A, TOX3, TRIB2,
TRIM24, TRIM71, TSPAN6, TUBB, TYRO3, USP44, VRTN, WASF3, WDHD1, WSCD1, XRCC5, XRCC6P4, YWHAE, ZBTB12, ZDHHC22, ZIC2, ZIC3, ZIC5, ZMYM3, ZNF423, ZNF462, ZNF532, ZNF589, ZSCAN10

Gene set: SALL1 human tf ARCHS4 coexpression
